Tau tubulin kinase family (TTBK)
Homo sapiens, HGNC gene groups

References: PMID:12471243, PMID:30342424.

Identifier: HGNC group 3779
Parent terms: subgroup of Casein kinase 1 and related kinase families

Members (2):
- TTBK2 (tau tubulin kinase 2)
- TTBK1 (tau tubulin kinase 1)
